GO term: negative regulation of actin filament polymerization
Species: Candidozyma auris
Database: Gene Ontology annotations
Description: Any process that stops, prevents, or reduces the frequency, rate or extent of actin polymerization.
Identifier: GO:0030837
Synonyms: down regulation of actin filament polymerization; down-regulation of actin filament polymerization; downregulation of actin filament polymerization; negative regulation of actin polymerization
Parent terms: is a regulation of actin filament polymerization; is a negative regulation of protein polymerization; is a negative regulation of cytoskeleton organization; is a negative regulation of supramolecular fiber organization
Regulates: negatively regulates actin filament polymerization
Aspect: biological process
Evidence codes: IEA electronic annotation

Genes annotated directly (1):
- B9J08_000067: acts upstream of or within, IEA
